gon_herm_prsh_P
Caenorhabditis elegans, WormBase anatomy annotations

Posterior epithelial sheaths of proximal arms, have muscle fibers

Identifier: WBbt:0004460
Parent terms: is a gon herm prsh P

Genes expressed here (1):
- lin-12 (lin-12/Notch intracellular domain): WBPaper00002277
